Organism: Homo sapiens
Source: ChIP-Atlas target genes
Method: ChIP-seq peaks within 1 kb of the transcription start site, averaged over public experiments; at most 1,000 genes are listed

Genes ranked by mean peak score (1000):
MRPS23, EXOC2, MED23, VPS72, RBSN, KLHDC10, STAT3, PSMD3, RAF1, SSBP1, KANSL3, SNRPB2, EIF2B3, TOP3B, CCDC59, PEX3, ADAT2, DYNC2I1, INTS12, GSTCD, STX16, PTCD1, CPSF4, NUF2, U2SURP,
CPPED1, NPAS4, SF3A3, WIZ, WDR36, TRIP4, PET117, KAT14, PRAME, SURF6, TAF3, IPO4, YARS1, S100PBP, DSTYK, DCLRE1B, AP4B1, KDM8, PEX14, AMBRA1, MTF2, RBBP5, FRA10AC1, RPS7, NME1-NME2,
NME1, TMEM242, SMARCD2, ZNF609, TMEM167B, GBA1, TBC1D19, ZCCHC4, MRPL40, HIRA, ZSCAN12, TEFM, DMAP1, INO80C, SLC39A3, DCP1A, E2F6, DDX18, GINS3, AAR2, SCAND1, DCAF10, HEATR5A, DPY19L4, BNIP1,
CRKL, TOR1AIP1, TACO1, TMEM170A, PAFAH2, RWDD1, CDK5RAP1, VAMP4, MRPL44, GTF2H2, IQSEC3, STX18, PALB2, DCTN5, LRP12, RIF1, PPP6R1, C2CD5, COX16, MRPS18C, HELQ, GTF2H2C, IFT56, C17orf75, MITD1,
RBM45, DRAP1, C11orf68, GTF2H2C_2, USP30, NSA2, GFM2, TRNAU1AP, FAN1, MRPS15, HIPK1, MTRNR2L8, DDX1, TATDN3, NSL1, RPL37, KDM3B, SLC35B1, SCP2, EIF2D, COMMD2, VPS13D, RINT1, RFX7, POLR3B,
NSFL1C, ALKBH3, BMS1, PSMF1, TJP3, DRG2, SUPT7L, SLC4A1AP, SEC22B, EXOSC6, CSTPP1, MRPL16, RPL22, METTL9, MRPS31, VPS25, AQR, BRF2, EIF1AD, BANF1, INO80B, XKR7, NUP54, NDUFS7, LRRC37A3,
PIKFYVE, NDUFS3, KBTBD4, MNAT1, GORASP2, RAD54L2, UTP3, AP3S2, NDUFAF1, TMEM222, PLEKHM3, GTF3C3, HTR5A, PSMA1, TOX4, RAB2B, SYT7, MTERF1, AURKAIP1, UBFD1, EARS2, TSLIG3B, WDR11, TUT1, IKZF4,
ZMPSTE24, SLX9, CCT8, WWOX, R3HCC1, PCBP2, CYP20A1, COPS7B, RSRC1, RRP15, TTC4, WDR24, BRD3OS, AARS2, USPL1, HMGB1, DCTN1, RANBP9, CTNNB1, NFE2L2, GALK2, COPS2, MAN2C1, EIF3G, ATP5MC2,
DHX8, CDIPT, SNX18, RBM28, CCNC, SAR1B, COPS4, ACBD4, ZNF76, ATXN7L2, BBS1, SLC24A1, INTS14, ARL6IP1, MTRNR2L2, CRBN, RPL38, RBM17, ZNF212, MKRN3, MRPL21, IGHMBP2, ARL14EP, ZNHIT3, ZNF391,
AHCY, VTA1, NMBR, EIF3F, LRRC37B, CDC73, PRRG2, NOSIP, RASAL2, GOT2, IRF9, SELENOH, KDSR, ARHGEF12, KDM1A, DHRS13, NOL11, LINGO1, RAB37, SPOCD1, FAM133B, LRRC59, FRG1, PLS1, TAF1C,
ACTR3, NECAP2, RPL5, TEX2, PEX16, ID2, NDUFA5, NCBP3, SUGCT, MPLKIP, POLR2C, CHD8, TSC1, GFI1B, ZBTB45, TPK1, KLHL20, GTF2H4, MRPL58, UQCC6, NR1H3, ACP2, GNE, CSTF1, AURKA,
CCDC88A, SF3B6, FAM228B, EIF1B, MTIF2, MATCAP2, CRB1, NDUFAB1, SNX17, SMG8, EIF2B4, DCP1B, SNRPB, TMEM101, ARL8B, AMZ2, TSFM, ZNF554, CAPS2, TRUB2, COQ4, SOS1, WDR70, HNRNPA1L2, SEC13,
NUDT15, MRPL39, MRPS33, BAZ2A, RPS15A, BPTF, ZNF165, PRPF18, POFUT3, ALG10B, RABGGTA, PARL, SMG7, SRP9, AGK, DPP8, TCAF2, SRRM3, POMT1, CLTC, RPL27, HINT3, SLC25A51, POLR3E, SNRPE,
NFAT5, EPS15, SLC35A3, INTS5, ADPRS, LSM5, ALAD, CCAR2, CHGB, SH2B1, GOSR2, SMIM8, TPR, ODR4, TAOK3, SLC33A1, PPIP5K2, GIN1, ATR, MRPL17, ZNF3, CDK5RAP3, MUC1, YIPF2, TIMM29,
FZD1, RAB5IF, HM13, PARK7, EDC4, ATAD2B, NUDT3, HROB, SLC44A1, KCNH1, FAM227B, DTWD1, VPS28, HUS1, TRIM46, KRTCAP2, VPS13C, TRPC4AP, STAT1, MED4, RARS1, NUTM1, NOP10, SNAP47, JMJD4,
NOTCH2NLC, FAM3C, SLC25A23, FBXO34, SPR, ABCA3, NMNAT1, LZIC, KRAS, AP3B1, HPCA, TPD52L1, TNFRSF21, STK17A, ATP5MJ, CEP85, METTL8, DCAF17, C6orf89, ZNF843, ZNF638, RTEL1, RNF8, KIFC1, ITGB3BP,
EFCAB7, NDUFAF4, KLHL32, ARHGAP22, MOB4, ZNF770, DPH1, SLC39A11, PIGC, SNX12, COIL, RBL1, MBTPS2, YJU2, MTMR9, INTS10, ZNF268, SMIM12, POLR1F, ZER1, ZNF425, ZNF398, STEAP1, STAM2, RIPOR3,
MTBP, MRPL13, MAML3, NR1H2, SAAL1, SLC60A2, ANKRD40, PFDN4, MEMO1, TMBIM6, SACK1D, PUS10, PEX13, EEF2K, DNAJC24, DCDC1, SDHAF3, PRICKLE4, FRS3, PSMD6, VIRMA, LSM11, FITM2, CES3, PGD,
RPS20, MMADHC, DPH7, REXO4, KMT2C, BECN1, TMEM106C, FXN, HNRNPH1, MRPL1, PIH1D2, NKAPD1, TSR2, CPNE4, RBM19, LMTK2, HIF1AN, TNPO1, PRKAB2, CHD1L, GDAP1L1, KIF16B, COG2, PSMD11, ANKRD46,
RAB18, NEK2, ASF1A, NOL7, CEP120, MCOLN1, ARID1A, STXBP3, PAXBP1, ZNF25, KPNB1, ZC3H6, RPS3A, GNAL, CFAP276, RPP14, HTD2, WTAP, SOD2, KIF22, DUS1L, RNF43, NDUFB7, ATMIN, HSPE1-MOB4,
HSPE1, HSPD1, ZSCAN25, IFT46, KMT2A, FOXJ3, TAP2, MKRN2, LSG1, CFAP20, SH3GL1, SCNN1G, TTC5, ELMOD2, OGT, OTUD7B, BARHL1, POLR1H, SNRPD1, SNAPC5, TDRD7, RFXANK, PMPCB, BORCS8, TRDMT1,
C18orf21, TMEM41A, TMA16, PCID2, CUL4A, RHOT2, DYRK4, GSTA4, BMF, TPH2, KLLN, IPO13, KPTN, MRPL3, NOXA1, POLG, PDRG1, NBPF1, MAPK1IP1L, HSD3B7, RCOR3, ZC3HC1, TFEB, TCTN3, DENND4B,
USP15, TUFM, YTHDF2, POLR2J3, FASTKD1, AKAP19, TAS1R1, NOL9, IL18R1, THUMPD1, GEMIN7, ZNF341, DEF6, RPL10A, PREPL, CAMKMT, CD300LG, ZNF593, SYCP2, SLC25A21, FAM217B, C1orf232, SSBP2, CFAP54, METTL18,
CYB561D1, FIRRM, NACC1, EFTUD2, DNAAF19, PPP6C, KCTD5, SLC37A4, MARCHF7, SKIC3, ARSK, WNT2B, LARS2, CCNL1, SCAI, ATG101, BANP, RNF141, PSMB7, TSSC4, MTOR, SCAF11, PSMG3, PPARD, NIP7,
COG8, POC1B-GALNT4, NUS1, GTF3C5, GNAI2, HIBCH, C19orf12, VPS36, SECISBP2L, ADPRHL1, METTL5, REPS1, TTC39A, PPP1R11, DNAH7, VARS1, KMT2D, IQCH, AAGAB, CACNB3, DUSP11, ZNF791, ZNF490, TSPAN10, NPLOC4,
GNB2, BSDC1, IFT38, DCAF5, PLK3, NDUFC2-KCTD14, NDUFC2, MTF1, GTPBP3, ANO8, ERCC6L2, ABCB10, NOL12, VPS45, ARMH3, SLC30A6, DTWD2, TSEN15, NRTN, BROX, AIDA, NUP214, CELF1, OPA1, POLR2J,
RARA, TMC7, MED13, NAE1, BRIX1, FDXACB1, CFAP68, SPRYD7, MDP1, SLC36A1, RMND1, DCPH1, RPS15, PRMT5, UGGT1, RPS19, ARID2, MICB, OXTR, ZNF408, PLCH1, ARHGAP1, ZKSCAN2, RAD54L, ZNF846,
TRAPPC9, H4C12, AGO1, PDE11A, ARL6IP5, ZSCAN30, TTC33, AP5S1, BHLHE40, DPP9, CLPB, GFM1, API5, SVIP, HEXD, RNF6, PPIH, LNPEP, HNRNPDL, ENOPH1, DNMT3A, SPRED2, RBPJ, TRAPPC3, SLC35B4,
CHMP7, WDPCP, MDH1, DST, BEND6, INKA2, DDX20, SLC30A5, RTTN, SMIM5, UCHL3, COMMD6, PINK1, NUP107, TTC21B, SARS2, MRPS12, LGI4, MTMR6, OMA1, DAB1, UTP25, MAPK14, EPRS1, NDUFAF5,
ESF1, SUDS3, TNPO3, ZNF570, ZNF569, LRIG2, AAAS, CPED1, GPN3, FAM216A, NLE1, NKIRAS2, LEMD2, ABT1, FEM1A, THEM4, FANCI, KIFAP3, VPS4A, FLYWCH1, C10orf88, ZNF343, DDX47, PLEKHG5, NPPB,
NPDC1, NFU1, TIGD1, EIF4E2, ZNF451, ULK4, XRN1, LOC101928764, NCBP2AS2, NCBP2, NOB1, FEM1B, DIAPH1, WDR13, RPL26L1, TXNDC9, TMEM69, EIF5B, C1QBP, ATG16L1, TAP1, PSMB9, GPHN, CENPS-CORT, CENPS,
ALG10, NCOA7, KRR1, TOMM22, NCEH1, RUFY4, CPLX2, ZNF282, TRAM1, MAFA, MED20, BYSL, GPR35, EPM2A, TOMM6, SREK1IP1, CWC27, TMBIM4, METTL2B, DDX46, COX7A2, PRMT3, INTS7, DTL, RNF207,
NSUN4, RTBDN, ERI1, NME6, GDAP1, TTLL4, MRPL48, ERMP1, SCFD1, TTC21A, TP53I3, MED18, GORASP1, DHX34, ATP6V0D1, PNMA6E, EPC1, ADRM1, ZSCAN9, VPS13B, CCNI, AJUBA, MAPK8IP3, PIGL, FAM220A,
CUL5, ZNF786, STPG1, NIPAL3, STMP1, PPP2CB, NFKBIL1, ATP6V1G2, SENP1, PFKM, FBXW5, C8G, MGRN1, GINM1, PIGO, TAMM41, RPL29, MAPT, CGGBP1, C3orf38, SPART, KCTD18, VPS35L, PSMG4, NR2C1,
JRK, TMEM179B, SPG11, TADA1, UBE3B, EEF1AKMT4-ECE2, EEF1AKMT4, ALG3, CDK1, ADGRL1, ANKRD36, CCDC77, USP3, TFAM, TTL, DHRS4, ZNF501, SPEF2, RGS9, HNRNPLL, SYS1, NOC3L, RTN4, USP2, AHCYL1,
PAIP2, CSPP1, UQCC1, CCDC97, TVP23B, KDM5A, ERMN, CNEP1R1, LRRC71, NKAP, TRAF6, RAG1, H4C2, ZNF184, ETFDH, C4orf46, C1RL, UBE2L3, RGPD8, RGPD6, RGPD5, MDC1, PPM1F, KCNK12, AP4E1,
ZNF335, PSD, H4C11, INO80, GOSR1, TCF12, DSN1, SATB2, WDFY1, SYCE3, NOTCH2, MRPS14, SPRING1, RNFT2, ASB6, PDE1C, LTN1, ALDH1A2, PTPN4, ORC2, BRWD1, XTBD1, PDZD9, PRKAB1, KDM3A,
ZNF205, MESP1, DHX16, CPSF1, CDH24, SCGN, PSMD1, STOML2, ANGEL1, UBE4B, AP1G1, LRRD1, GABPA, DCTN6, ATP5PF, XYLB, NCOA3, MLEC, ESCO1, SRSF7, RWDD3, PKP4, COMMD9, ZNF219, STIM1,
LYRM4, FARS2, TMEM181, RHOF, CFAP298-TCP10L, CFAP298, CCNG2, MTRES1, CYB5R4, MRPS7, GGA3, DNAJC11, KNL1, RNF216, MPHOSPH10, MCEE, DPEP2, DNPH1, ZNF148, LTA4H, IQGAP2, AGFG1, ZBTB40, ROBO3, DNAJC6,
CCDC144A, ZKSCAN8, B3GALNT2, DOP1A, NUDT17, NOTCH2NLA, PRKDC, MCM4, RPTOR, PPA2, CALM2, TEX261, SCNM1, RRS1, LYSMD1, RSF1, FBXO22, AAMDC, MTR, FMC1-LUC7L2, FMC1, RBM48, PEX1, CFAP418, BLOC1S6

Factor: XRCC5 (X-ray repair cross complementing 5)
